Organism: Homo sapiens
Source: ChEA3, ARCHS4 co-expression library
Content: the 300 genes whose expression follows the factor's most closely across public RNA-seq samples

Co-expressed genes (300):
NUFIP2, RAD23B, IPO7, BLTP2, CLTC, IGHD1-1, IGHD1-14, IGHD1-20, IGHD1-26, IGHD1-7, IGHD1OR15-1A, IGHD1OR15-1B, IGHD2-21, IGHD4-11, IGHD4-17, IGHD4-23, IGHD4-4, IGHD4OR15-4A, IGHD4OR15-4B, IGHD5-12, IGHD5-18, IGHD5-24, IGHD5-5, IGHD5OR15-5A, IGHD5OR15-5B,
IGHD6-13, IGHD6-19, IGHD6-25, IGHD6-6, IGHD7-27, IGHVIII-22-2, TRBD1, TRDD1, TRDD2, TRDD3, NMTRS-TGA3-1, TRIM60P10Y, ELOCP4, FAM168B, TSPY21P, IGHD3OR15-3A, IGHD3OR15-3B, KRTAP5-14P, ELOCP13, YWHAEP2, TSPY16P, YWHAG, IGHD2OR15-2A, IGHD2OR15-2B, MTND3P3,
ELOCP9, CDY8P, FAM120A, PRRC2A, HNRNPL, TRIO, MTND3P20, PPP3R1, HUWE1, TRIP12, ZFP91, SP1, MPRIP, ZNF664, IGKV2D-36, ELOCP10, ELOCP34, SEC16A, WNK1, SMCR8, SUPT6H, SRRM2, AFF4, ARHGAP35, UHMK1,
EIF4G1, KDM5C, SFPQ, TRRAP, NOP9, GPR107, ANKRD52, DDX17, BPNT2, ATP13A3, PANK3, STRN, GNB1, CRIPTOP1, CDC42BPB, HNRNPUL1, USP9YP24, PRRC2B, BRK1P2, ATXN7L3, SETD7, RNF169, HNRNPU, INPPL1, TM9SF3,
ZC3H7B, GANAB, PTPN11, U2AF2, IGHVII-67-1, LARP1, DYNC1H1, UBR4, HNRNPUL2, UBE3C, DYNLL2, NFE2L1, KMT2D, ATP2A2, WDR26, MED13L, ATXN1L, LSM14B, MACF1, NOTCH2, PRPF8, TAOK2, ELOCP17, HDGF, CANX,
KDM2A, NACC1, CPSF7, UPF1, ARF3, GTF2I, PICALM, MED13, SLC7A1, UBR5, SPTAN1, GSK3B, ACIN1, TCF20, UBE2V1P7, MTCL2, ZC3H11A, HDLBP, ESYT2, SKI, MTPN, PRPF19, GCN1, TNPO1, MYH9,
RBMY2UP, KPNB1, XPO1, UBQLN1, ZDHHC5, FEM1B, DDX42, EEF2, ECPAS, UBP1, CENPB, AKT1, INTS1, ZDHHC20, NSD1, CLIC4, ARHGEF12, MCL1, CHD4, ITGAV, IGF2R, CHD3, EIF4B, ATP11B, ACTR2,
SMG1, PIP5K1A, ZNF512B, TNPO2, FUS, SRP14, HNRNPA3, SMG5, FAM168A, ARHGEF2, YKT6, WDR82, AHNAK, UGGT1, CREBZF, PRKDC, NDUFB8, CDC50A, CLSTN1, DLST, APP, CCDC85C, ABHD17AP7, ATP1A1, YBX1,
UBTF, PCNX3, ZNF217, FLNA, ARHGEF11, TEAD1, GTF3C1, PLCG1, INCENP, HIPK1, PBX2, IQGAP1, ARFGEF2, SREBF2, PAK2, SBF1, NUP153, ATN1, NSD2, PIEZO1, PPP1R9B, FOSL2, LRRC59, USP32, DNAJC5,
LMNB1, ERGIC1, RAPGEF1, CIC, SF1, CSDE1, TNRC18, NDUFA13, KIF5B, UBE2E1, WDFY3, UQCR11, ERBIN, NCOR2, CHMP4B, SPTBN1, POM121, ICE1, TOMM70, HNRNPUL2-BSCL2, TAF15, GTF3C4, LAMP1, TOMM20, ELK4,
ABL1, PSMB1, ANAPC11, CNOT1, NR2C2, EIF3B, PPTC7, UBE2Z, APH1A, ROMO1, ZNF609, ELOCP11, ELOCP16, BAG6, NUCKS1, BCL2L2, CNOT12, ERF, PRKCSH, FAM20B, B4GALT5, DENND11, NCKAP1, ANLN, MTA2,
PKM, TRIM44, AKAP11, LAMC1, MYOF, COA3, SENP3, ATP6V1G1, ISY1-RAB43, PPP1R15B, NDUFA6, AP2B1, FUBP3, NFAT5, ILF3, IRAK1, MEF2D, LAMTOR5, TRIM25, RAI1, EMC4, CNPY2, VPS13D, SLK, SCRIB

Transcription factor: PURB (purine rich element binding protein B)
